Gene set: GOBP_SPERMIDINE_TRANSMEMBRANE_TRANSPORT
Species: Homo sapiens
Database: MSigDB 2026.2.Hs, GO biological process
Description: spermidine transmembrane transport
Exact source: GO:1903711

Members (5):
SLC22A1, SLC22A16, SLC22A2, SLC22A3, SLC45A4
